Organism: Homo sapiens
Source: Gene Ontology annotations
Aspect: biological process
Evidence codes: IEA electronic annotation; IMP mutant phenotype

Genes annotated directly (2):
- HTRA2 (HtrA serine peptidase 2): involved in, IEA
- VPS13C (vacuolar protein sorting 13 homolog C): involved in, IMP PMID:26942284

GO term: negative regulation of type 2 mitophagy
Any process that stops, prevents or reduces the frequency, rate or extent of type 2 mitophagy.
Identifier: GO:1905090
Synonyms: negative regulation of Park2-mediated stimulation of mitophagy in response to mitochondrial depolarization; negative regulation of parkin-mediated stimulation of mitophagy in response to mitochondrial depolarization; negative regulation of PRKN-mediated stimulation of mitophagy in response to mitochondrial depolarization
Parent terms: is a negative regulation of mitophagy; is a regulation of type 2 mitophagy
Regulates: negatively regulates type 2 mitophagy
